glycogen storage disease XII
Danio rerio, Alliance of Genome Resources disease annotations

A glycogen storage disease that has material basis in homozygous mutation in the ALDOA gene which encodes fructose-1,6-bisphosphate aldolase A, on chromosome 16p11.

Identifier: DOID:0061287
Synonyms: ALDOA Deficiency; ALDOA-RELATED CONDITION; Aldolase A Deficiency; GSD12; GSD XII; Red Cell Aldolase Deficiency
Parent terms: is a autosomal recessive disease; is a glycogen storage disease
Evidence codes: IEA electronic annotation

Associated genes (2):
- aldoaa (aldolase, fructose-bisphosphate A a): implicated via orthology, IEA based on ALDOA (Hsa)
- aldoab (aldolase, fructose-bisphosphate A b): implicated via orthology, IEA based on ALDOA (Hsa)
